Structure: ABplapap
Species: Caenorhabditis elegans
Database: Alliance of Genome Resources curated wild-type expression
Description: embryonic cell
Identifier: WBbt:0006424
Parent terms: is a embryonic cell

Genes expressed here (5):
- hlh-2 (Helix-loop-helix protein hlh-2): (Nematoda Life Stage, immunohistochemistry) PMID:9187144
- elt-6 (Transcription factor elt-6): (Nematoda Life Stage, in situ reporter) PMID:11532911
- ten-1 (EGF-like domain-containing protein;Teneurin-1;Tox-GHH domain-containing protein): (Nematoda Life Stage, in situ reporter) PMID:15936327
- egl-18 (Putative transcription factor egl-18): (Nematoda Life Stage, in situ reporter) PMID:11532911
- cnd-1 (Neurogenic differentiation factor 1): (Nematoda Life Stage, in situ reporter) PMID:18587405
